# RBE

Organism: Homo sapiens
Source: Harmonizome dataset DepMap CRISPR Gene Dependency
Set type: cell line
Association: gene-cell line associations by sensitivity of cell line to gene knockdown
Measurement: relative cell proliferation

Intrahepatic Cholangiocarcinoma cell line (Cancer Dependency Map)

Genes (402):
NLGN3 PPP1R16A PRPS1 USP22 RBPMS H3-5 STPG3 HEBP2 ARL4C HLA-DPB1 SSC4D ANKS3 PPP3R2 ARR3 NPC1 SEMA3G HES6 ATRN RHCE TUSC3 LRRC47 PTTG1IP RNF224 PLCH1 PCBD1
RNF126 ZNF213 CLCN3 EFNA5 MAMLD1 STK35 SELENOP PXDC1 NOXA1 ZBTB18 OR6B3 DRD3 CMTM3 RADIL SEBOX NRIP1 CYP2C8 TSR3 SNED1 AP1M1 PRKCI ARHGEF28 PNPLA7 NAA80 TAT
SIGIRR FLYWCH2 CLRN2 ATP2B3 ALKBH6 FUT7 CNOT10 TMEM14C GSTZ1 IFIH1 GALNT2 SLC39A1 MSLN ZNF230 LRCH2 ASIC5 TFAP2E PARD3 TBCCD1 SH3D19 RGL3 ADGRL3 MIB2 PHLPP1 PAPOLA
ZFAND2B AIP NAP1L1 CENPU C14orf180 SEC24C PRMT9 NALF2 ZMIZ1 EME2 TMEM121 TBC1D2B ZNF414 DCAKD AVPR1B PRSS33 HYAL1 LRRC24 PHLDB2 PKN1 KLHL18 NSD3 DYRK2 TMEM52 KRT34
CDH2 KHSRP RAB4B TEPSIN AWAT2 AGGF1 CAGE1 ICMT VSX1 TBC1D10A NHLH1 C6orf47 TRAPPC9 GNB1 RHPN1 ARRDC1 IL12RB1 PARD6B MID1 SLPI ATF5 CPVL OSBPL7 UGT1A3 NHSL3
DPH7 NAGK PCDHB7 TUSC2 CCER2 RHOT2 SHISA4 EMP3 CSK NEMP1 HMGCS2 B4GALNT2 PIN4 ANXA7 RRAD ADCY3 CABYR ZNF397 RAB12 CD63 COMT MAD1L1 SPATA3 SLC43A1 IL36G
TP53I13 CYTH2 C1QTNF9 ESRRA LDLR C17orf67 SSNA1 THBS2 TUB ARHGEF40 RAF1 MAPK1 BRSK2 BRK1 CYP4B1 CRK LASP1 ING1 FADS2 PAQR4 SUMO1 SLC9A6 ZMYM4 MRGPRE VEZF1
TNS3 FKBP10 HEATR5B PDZD11 H1-0 YIF1B ATXN7L3B NPBWR2 HNF1B TRPV6 SHMT1 PROX2 ART5 PER3 RASSF8 CHRM3 SLC7A3 TRABD2A MBTD1 TOX2 NAPRT MAST4 ADAM11 KCNIP2 RDH8
KRTAP13-1 CCDC124 MDM4 ZFR2 PRDM9 RIC8A UBQLN1 IQCF1 SCGN RENBP OR2M7 NKAPD1 WDR62 ZNF695 ACSBG2 GABRG1 OR5L2 ARID4B TRIM60 TMEM127 PDE4A CCDC7 MAGIX RDM1 COP1
WNK4 ALG8 DHRS11 MAP3K3 IFNA14 MATK PHGR1 ZNF622 CLEC18B CALD1 DAZAP1 CD52 SDSL GIMAP6 OR4A5 AARSD1 SPATA31A3 ARVCF OR13G1 DEFB124 MXRA7 PLAC8 PWWP2A TMEM9 SUGP2
FICD SEC14L4 INAVA DDR1 ZNF891 PLEKHG2 ELMO2 WNT9B PIP CTAG2 TRAPPC6A LMNA AP3B2 MAPK7 ZNF169 NCSTN ZBTB8B GGNBP2 CABP4 EOLA1 PDLIM7 UBE2Q1 OTOP2 CHRNB1 UAP1
PLP2 DNER POTEM TPM2 REXO1 TSEN15 RNF14 LCN2 PCDHA5 NUDT13 TMX1 GLTP TRIM39 NEXMIF CENPX LKAAEAR1 KCNJ14 UCHL3 TMEM192 SHOC2 SFTPD TRMT9B CTBP2 TGM1 KLHL12
CCL2 DNAAF8 AIF1 STT3A FNDC5 C3orf38 PNLIPRP1 DHX58 EFHD1 LIN37 ZDHHC22 CNPY2 CEP170B MMRN2 DOCK6 GNLY CBX7 PGM3 SIRT6 BCAR1 SMAP2 CDC50A SEPHS1 ELOA ASCL4
PDS5B PPP1R15A CORO7 BBLN PDK2 EXD3 PBXIP1 UPF3A PLXNB3 G6PC3 ACP7 RGS21 TMT1A DBN1 ERICH5 MPP3 DEFB121 TCAP MAFG GPSM3 ATXN7L3 C4orf46 GNA13 FSTL5 OR9A2
SLC34A3 ELAVL1 FOXQ1 RAB41 LRWD1 SLC2A6 ZNF613 ZNF155 SACK1H CA7 GPRIN3 CDC42BPG DRC3 SYT2 RNF214 EFCAB5 DNPEP SLC6A20 LENEP USP42 DPRX FAP SIT1 CELA2A SOX10
KIF20B KRTAP19-6 PIGS GFRA3 STT3B HEATR3 KCNH7 PTPN1 ZNF619 PDGFA OR2Y1 MGRN1 SDHA G3BP1 URGCP TFAP4 ZFAND5 PSENEN TMEM253 DPPA5 ILK PPM1D VIP TUBB3 PXN
KMT2A CYP46A1

Link: https://depmap.org/portal/cell_line/ACH-001856
